microRNA set: Chromosome 2
Species: Homo sapiens
Database: miEAA, miRBase Chromosomes mature

microRNAs (155):
hsa-miR-5590-5p, hsa-miR-3132, hsa-miR-6809-5p, hsa-miR-7158-3p, hsa-miR-26b-5p, hsa-miR-558, hsa-miR-128-3p, hsa-miR-561-5p, hsa-miR-4782-5p, hsa-miR-9899, hsa-miR-10b-5p, hsa-miR-6071, hsa-miR-4440, hsa-miR-4262, hsa-miR-1245a, hsa-miR-149-5p, hsa-miR-5590-3p, hsa-miR-3133, hsa-miR-10b-3p, hsa-miR-5703, hsa-miR-3606-5p, hsa-miR-4432, hsa-miR-4430, hsa-miR-5001-5p, hsa-miR-2355-5p,
hsa-miR-216a-3p, hsa-miR-1302, hsa-miR-4261, hsa-miR-3682-3p, hsa-miR-4434, hsa-miR-128-1-5p, hsa-miR-6513-5p, hsa-miR-4269, hsa-miR-5000-5p, hsa-miR-1258, hsa-miR-4757-5p, hsa-miR-1245b-5p, hsa-miR-4782-3p, hsa-miR-2467-3p, hsa-miR-4439, hsa-miR-375-3p, hsa-miR-3126-5p, hsa-miR-2467-5p, hsa-miR-4757-3p, hsa-miR-4786-3p, hsa-miR-3129-3p, hsa-miR-6810-3p, hsa-miR-559, hsa-miR-7157-5p, hsa-miR-1301-5p,
hsa-miR-216b-3p, hsa-miR-4779, hsa-miR-6811-5p, hsa-miR-1285-3p, hsa-miR-3679-3p, hsa-miR-548ae-3p, hsa-miR-3128, hsa-miR-4433b-5p, hsa-miR-4777-5p, hsa-miR-153-3p, hsa-miR-217-3p, hsa-miR-3127-3p, hsa-miR-4773, hsa-miR-4263, hsa-miR-9986, hsa-miR-4783-3p, hsa-miR-4265, hsa-miR-933, hsa-miR-3681-3p, hsa-miR-375-5p, hsa-miR-8080, hsa-miR-4441, hsa-miR-4266, hsa-miR-4437, hsa-miR-1471,
hsa-miR-1245b-3p, hsa-miR-3131, hsa-miR-6513-3p, hsa-miR-4785, hsa-miR-3679-5p, hsa-miR-4436b-3p, hsa-miR-6512-3p, hsa-miR-4776-5p, hsa-miR-4444, hsa-miR-548ad-5p, hsa-miR-5192, hsa-miR-663b, hsa-miR-4267, hsa-miR-4783-5p, hsa-miR-548f-3p, hsa-miR-562, hsa-miR-4776-3p, hsa-miR-216a-5p, hsa-miR-548s, hsa-miR-5696, hsa-miR-7157-3p, hsa-miR-4268, hsa-miR-4264, hsa-miR-7515, hsa-miR-7845-5p,
hsa-miR-4778-5p, hsa-miR-4431, hsa-miR-216b-5p, hsa-miR-3606-3p, hsa-miR-6888-5p, hsa-miR-3130-3p, hsa-miR-4786-5p, hsa-miR-4435, hsa-miR-2355-3p, hsa-miR-548ba, hsa-miR-6810-5p, hsa-miR-7704, hsa-miR-6888-3p, hsa-miR-4436a, hsa-miR-3127-5p, hsa-miR-4433a-5p, hsa-miR-548ad-3p, hsa-miR-1244, hsa-miR-4774-5p, hsa-miR-26b-3p, hsa-miR-4772-3p, hsa-miR-4438, hsa-miR-4433b-3p, hsa-miR-4778-3p, hsa-miR-4433a-3p,
hsa-miR-217-5p, hsa-miR-1246, hsa-miR-4775, hsa-miR-3129-5p, hsa-miR-4777-3p, hsa-miR-8485, hsa-miR-4429, hsa-miR-4784, hsa-miR-3125, hsa-miR-9500, hsa-miR-3130-5p, hsa-miR-5001-3p, hsa-miR-561-3p, hsa-miR-7158-5p, hsa-miR-6811-3p, hsa-miR-3681-5p, hsa-miR-4771, hsa-miR-6512-5p, hsa-miR-5000-3p, hsa-miR-4772-5p, hsa-miR-4436b-5p, hsa-miR-1301-3p, hsa-miR-6809-3p, hsa-miR-4774-3p, hsa-miR-4765,
hsa-miR-5702, hsa-miR-3126-3p, hsa-miR-3682-5p, hsa-miR-4780, hsa-miR-149-3p
